Organism: Homo sapiens
Source: Enrichr library GeneSigDB
Set type: gene signatures transcribed from tables of published papers
Resource: https://pubmed.ncbi.nlm.nih.gov/22110038/

Genes (18):
HLA-DQA2 HLA-DQB1 MS4A1 CXCL13 HLA-DMA RAC2 HDAC9 BIRC3 UBD CYRIA FCMR CD48 ERBB2 IL7R PTPRC CXCR4 CSF2RB ASRGL1

Gene set: 18321301-Table2a
Study: PMID:18321301
